Disease: tooth agenesis
Species: Homo sapiens
Database: Rat Genome Database disease ontology annotations
Description: A tooth disease characterized by failure to develop one or more missing teeth.
Identifier: DOID:0050591
Synonyms: familial tooth agenesis; hypodontia; oligodontia; reduced number of teeth; selective tooth agenesis
Parent terms: is a Tooth Abnormalities
Child terms with annotated genes: ADULT syndrome (1); anodontia (37); Selective Tooth Agenesis, X-Linked, 1 (2); Selective Tooth Agenesis 8 (1); Selective Tooth Agenesis 2 (3); Selective Tooth Agenesis 10 (1); Selective Tooth Agenesis 1 (2); Selective Tooth Agenesis 3 (1); Selective Tooth Agenesis 7 (2); Selective Tooth Agenesis 9 (1); Selective Tooth Agenesis 4 (1)
Evidence codes: IAGP association of genotype and phenotype; ISS sequence or structural similarity

Genes annotated directly (32):
- AXIN2 (axin 2): IAGP from ClinVar PMID:15042511
- BMP2 (bone morphogenetic protein 2): IAGP PMID:23079991
- BMP4 (bone morphogenetic protein 4): IAGP from ClinVar; IAGP PMID:23079991 | susceptibility, IAGP PMID:26166641
- CHD2 (chromodomain helicase DNA binding protein 2): IAGP from ClinVar PMID:23708187
- CHD7 (chromodomain helicase DNA binding protein 7): IAGP from ClinVar PMID:16155193
- COL1A1 (collagen type I alpha 1 chain): IAGP from ClinVar PMID:21488280
- COL4A1 (collagen type IV alpha 1 chain): IAGP from ClinVar PMID:16199547
- CTNNB1 (catenin beta 1): IAGP from ClinVar PMID:25741868
- EBF3 (EBF transcription factor 3): IAGP from ClinVar PMID:25741868
- EDA (ectodysplasin A): IAGP from ClinVar; IAGP from ClinVar PMID:16583127; IAGP from ClinVar PMID:25333067; 1 more
- EDA2R (ectodysplasin A2 receptor): IAGP from ClinVar PMID:25741868
- EDARADD (EDAR associated via death domain): IAGP from ClinVar PMID:25741868
- EP300 (EP300 lysine acetyltransferase): IAGP from ClinVar PMID:25741868
- HUWE1 (HECT, UBA and WWE domain containing E3 ubiquitin protein ligase 1): IAGP from ClinVar PMID:25741868
- IRF6 (interferon regulatory factor 6): IAGP from ClinVar; IAGP from ClinVar PMID:19282774
- KCNQ2 (potassium voltage-gated channel subfamily Q member 2): IAGP from ClinVar PMID:17576681
- KDF1 (keratinocyte differentiation factor 1): IAGP from ClinVar; IAGP from ClinVar PMID:25741868
- LRP6 (LDL receptor related protein 6): IAGP from ClinVar; IAGP from ClinVar PMID:22813217; IAGP from ClinVar PMID:23033978; 2 more
- MEIS2 (Meis homeobox 2): IAGP from ClinVar PMID:25741868
- MSX1 (msh homeobox 1): IAGP from ClinVar; ISS from MouseDO
- NTRK1 (neurotrophic receptor tyrosine kinase 1): IAGP from ClinVar PMID:10861667
- PAX9 (paired box 9): IAGP from ClinVar; IAGP from ClinVar PMID:11827258; IAGP from ClinVar PMID:12605438; 9 more
- POLR3A (RNA polymerase III subunit A): IAGP from ClinVar PMID:21855841
- POLR3B (RNA polymerase III subunit B): IAGP from ClinVar PMID:22036172; IAGP from ClinVar PMID:23355746; IAGP from ClinVar PMID:25741868
- POP1 (POP1 ribonuclease P/MRP subunit): IAGP from ClinVar PMID:21455487
- PTCH1 (patched 1): IAGP from ClinVar PMID:25637381
- PTH1R (parathyroid hormone 1 receptor): IAGP from ClinVar PMID:25741868
- SALL1 (spalt like transcription factor 1): IAGP from ClinVar PMID:28492532
- SCN5A (sodium voltage-gated channel alpha subunit 5): IAGP from ClinVar PMID:19694019
- TSPEAR (thrombospondin type laminin G domain and EAR repeats): IAGP from ClinVar PMID:22678063; IAGP from ClinVar PMID:24033266; IAGP from ClinVar PMID:25741868
- WNT10A (Wnt family member 10A): IAGP from ClinVar; IAGP from ClinVar PMID:19559398; IAGP from ClinVar PMID:23401279; 1 more
- ZBTB20 (zinc finger and BTB domain containing 20): IAGP from ClinVar PMID:25741868

Genes annotated directly: IAGP from ClinVar (12):
- PCNT (pericentrin)
- DLX3 (distal-less homeobox 3)
- ANKRD30B (ankyrin repeat domain 30B)
- DST (dystonin)
- ADCY2 (adenylate cyclase 2)
- AAK1 (AP2 associated kinase 1)
- GRHL3 (grainyhead like transcription factor 3)
- GRIN2A (glutamate ionotropic receptor NMDA type subunit 2A)
- KIF5B (kinesin family member 5B)
- FAT4 (FAT atypical cadherin 4)
- VPS54 (VPS54 subunit of GARP complex)
- SEH1L (SEH1 like nucleoporin)

Further genes annotated to more specific terms (34):
DKK1, GREM2, TYMP, PITX2, DSP, EVC2, HMGN2, POLR3GL, TGFBR2, LEF1, CHEK2, CST6, ANTXR1, IFT172, GLI3, ELMOD3, UBAP1L, FOXA2, SBDS, HYCC1, TRAF6, MMP13, IKBKG, TP63, LTBP3,
MMP9, EDAR, NFKBIA, BMPR2, WNT10B, PLXNA1, IRX5, SIX3, SHH
